# IL10 OCILY3 UP

Organism: Homo sapiens
Source: SignatureDB (Staudt laboratory)

Genes (123):
ACP3, GRK2, AHR, AIM2, ARHGEF6, ARID5B, ATF3, BANK1, BATF, BATF3, BCAR3, BCL3, BCL6, BCL9L, BIRC2, BIRC3, BMF, CCND3, CD14, CD274, CD36, CDKN1A, CEBPD, CIITA, CISH, CLIP1, CR2, CRADD, CRY1, CXCL13, CXCL9, CXCR5, DDB2, DHRS9, DMD, DUSP1, EFCAB11, ELF3, FGF7, FIG4, FKBP15, FLI1, FLT1, FOSL2, FTH1, FUT8, GCA, GLRX, GNG10, GPR183, GTF3A, HES1, HIF1A, HLA-A, HLA-E, HMOX1, ID2, IFITM1, IFITM2, IFITM3, IFNGR1, IL10, IL21R, IL2RA, IL2RB, IL6, ITM2B, JUN, JUNB, KDSR, KLHL6, LILRB1, LILRB3, LTBR, LY96, LYPD5, MARCHF1, MCL1, MEF2D, MIR155HG, MNDA, MYB, NLRC5, NUCKS1, PARP9, PFKFB3, PHLDA1, POU2F2, PRDM1, PRKACA, PRKCB, PSMB9, PTPN1, PTPN2, RAD51, RB1, RGS11, RHOH, RICTOR, SAMSN1, SATB1, SESN3, SFN, SGK1, SLC2A5, SNX9, SOCS2, SOCS3, SOD2, ST6GAL1, ST8SIA4, STAT3, STK17A, TANK, TAP1, TIFA, TLR10, TNFAIP3, TP53BP2, TRADD, TRIM22, VASP, ZFP36
